GO term: spectrin binding
Species: Xenopus laevis
Database: Gene Ontology annotations
Description: Binding to spectrin, a protein that is the major constituent of the erythrocyte cytoskeletal network. It associates with band 4.1 (see band protein) and actin to form the cytoskeletal superstructure of the erythrocyte plasma membrane. It is composed of nonhomologous chains, alpha and beta, which aggregate side-to-side in an antiparallel fashion to form dimers, tetramers, and higher polymers.
Identifier: GO:0030507
Parent terms: is a cytoskeletal protein binding; is a protein-containing complex binding
Aspect: molecular function
Evidence codes: IEA electronic annotation

Genes annotated directly: enables, IEA (4):
camsap1.S, camsap2.L, camsap2.S, camsap3.L
